# Q9NPA5 (part 2 of 5)

Organism: Homo sapiens
Source: GTRD 20.06
Method: at least one ChIP-seq meta-cluster of the factor in the promoter, -1000 to +100 bp from the transcription start site

Bound genes, continued:
MT-TP KCTD12 AC078929.1 C20orf141 ISOC1 TMEM260 CPT1A PIK3R4 KLHL2 NDUFS1 ZFP82 HACD2 EBF3 KIF27 NT5C ZDBF2 SNW1 PIAS1 KCTD1 AP3B2 BICRA LDLRAD3 NR3C2 KANTR PRSS30P
ENSG00000265342 MTMR11 ANAPC7 SNTG2 AL135818.1 NADK CCT7 RANBP10 MIRLET7I RPAIN GOSR1 LOC124904048 RANBP1 RMC1 IL18RAP PYCR1 FLJ13224 VPS26C FBXL5 PSKH2 ARL16 IDH1 LRRC37A17P TMEM30A-DT DNER
VPS18 DNAJA2-DT PREP ZNF639 ADGB-DT TCEA1 STARD9 CNTNAP2 SDHD DDX11L5 NIPSNAP1 ADI1 HAX1 LINC00485 AKAP19 KATNIP GINS1 CYP26A1 RNU7-27P ZNF213 C3orf52 SNRPA1 GPHRB MN1 PRKAR1A
CARNMT1 MRRF SMC6 GLS FLVCR1 PTPN11 POM121 UBAC2-AS1 ERI3 IGFBPL1 SP6 UNC13D SAMD5 ENSG00000188280 HES6 FNDC3B RNU6-1040P ENSG00000230433 MRNIP-DT FOXJ3 DLX6 SDAD1P3 PTPN12 ZNF562 IARS1
ENSG00000256377 ENSG00000159239 ST6GALNAC6 PCNA ABHD6 HTR1B ENSG00000263917 BCCIP RALGDS HSPA8 UBA1 STAP2 AC083843.2 ZNF627 DBIL5P LINC00964 ENSG00000176222 ENSG00000244036 LINC02210 ENSG00000271980 IER5 MAGI1 ALDH5A1 NAXD ATF7IP
RNU6-612P RRP8 ANKRD54 ADSL TMEM44 ENSG00000176700 MCUR1 MRE11 ENSG00000254079 NFIX TMOD1 GJA3 ZNF689 SNORD25 DUSP28 PHF21A FAM86C1P AC007686.3 MRPS33 INSM1 CABIN1 PPP1R12C SNORA80B GTF2H3 RPS18
LOC105375635 HSPA1B MIIP DHX57 ENSG00000223546 MIR3611 PRKCQ-AS1 PLEKHF2 ENSG00000229715 PTPRD GSTK1 ZNF793 KTN1-AS1 ENSG00000228350 ZNF500 STAG2 TPP2 ENO2 CRYZL2P MIR4677 RMDN1 COPB2 NFKBID VCPIP1 CHST14
PRKAR2B RMI2 NALT1 ANKRD34B SPINT2 SOX2 ANKRD13C AC074044.1 FOXP2 ADD2 LMBRD2 RBM27-POU4F3 SLC35A4 NPAS1 OSCAR HSPA12A CNNM1 SYBU AC011466.1 BRMS1L PIGS FBH1 MPDZ SAT1 SOCS7
MARCKS KMT2D LINC00229 DDRGK1 LRRC58 CACNA1A ZNF571 FAM43B C1R THAP11 KBTBD6 MYC FYN RPGRIP1L SPRYD7 EIF1B WDR25 ENSG00000238164 USP10 ADGRB2 ZNF468 ZNF395 RRP9 ARHGAP44-AS1 STK3
SESN3 RNU7-194P RASGRP3 TRGV5 AL034397.2 MVP TPK1 GADD45GIP1 LINC01152 LMNA C17orf114 CTNNAL1 MYCBPAP CELA3B EOLA2 AP000692.2 HAUS5 CRELD1 AC022098.4 CAV2 RUBCNL LY9 RABGAP1 DIMT1 CEP83-DT
HACD3 MYOCD TELO2 ENSG00000236269 STXBP5 TMEM62 AIFM2 C1orf87 MED30 IL12A-AS1 PARP2 SP140L RASSF10 LCP2 PIP4P2 ZNF407-AS1 DDX6 ZNG1B PSD3 TNFSF13B PCYT1A NFKBIA BEST4 NIPSNAP2 SERPING1
EXOC6B AL360182.2 ENSG00000267422 BIRC2 G6PC3 CLGN MRPS12 APOM AC023302.1 MIR4665 HCG25 GDPD1 NOVA1-DT ENSG00000279364 HCG9 ADAMTS2 FKBPL RPL21P122 RAET1G ZNF709 CPSF3 HGD ZNF408 NPSR1-AS1 EXO5
LOC124900270 SDAD1P1 CAPN15 LOC124900377 CENPL TAB1 SEPTIN4 C11orf91 AL158151.3 SPOPL SLCO5A1 FCRL3-AS1 VWDE STN1 ATP13A4 ENSG00000236008 CRYBA4 AKR1C6P FYB1 NDEL1 CNTNAP3 CLASP2 CD44 SMIM2-AS1 STK39
NBPF19 RAB8B PTBP3 PARVG ZBTB21 NIBAN3 KGD4 IL5 PPIEL MINDY2 ING2 ENSG00000223473 COX7C RNU2-2 APOC2 TYW5 ENSG00000176912 AC073050.1 BCOR CKB HS2ST1 RBM25 ENSG00000260927 ADISSP TRCR1
EML6 LRRK1 SCN3B ENSG00000232874 TSPAN17 SLC35A2 IGHMBP2 METTL25 GALNT16 TFB2M DRC4 GYG1 LINC00857 TTLL3 UNC45A TRMT112 CDCA7 RUSC1-AS1 ANP32E SMAD3-AS1 THAP2 AC097639.1 RBP5 LOC101928053 ENSG00000235518
MTNR1A CPB2 KLHDC2 LRIF1 TRPV3 ENSG00000237054 ZBED11 NKAPD1 NTMT1 ENSG00000273252 ENSG00000228816 ADGRA2 LARS2 UBE2S SIAH1 ENSG00000258465 ATAD2 RIPK1 ZNF701 MBD1 FAM193B CHCHD2 SHLD2 TRGV1 QPCT
GPR143 ZNF230-DT IL17RC C1D CABLES1 ZSCAN2 SNX9 USP14 MINPP1 ADAM32 KCNN2 ENSG00000276609 TRIB1 FOSL2-AS1 IRF2BP1 ENSG00000253720 IFT56 ENSG00000214796 ENSG00000219491 ZBTB1 AL512506.1 ABCD3 USF2 AC079790.1 NACC1
ESR2 MTFR1L PTPRF TRMT44 ENSG00000250654 ABHD5 LY6G6D ITCH AC084082.1 RMP64 WNT5B SIM1 CTU1 CATSPERG MIR142HG GAB1 CGGBP1 SLC25A23 AL592146.1 ANTXR2 UTP14A PARD6A AC008914.1 AL160291.1 ENSG00000182057
ENSG00000283179 ZNF558 HSPA13 FMNL3 TBC1D24 PRKD1 LINC00339 ENSG00000232218 AC126763.1 DDB2 UBXN1 RPL26L1-AS1 RPL29 ENSG00000240063 ENSG00000254275 KANSL1L SNX29 LINC02749 ABCB4 PMS2P4 CACNA1G IGFBP5 SNORD12C FCAMR RAB15
ZDHHC22 PPIE OBSL1 PLK1 SALL1 SSPN NDUFA11 LSG1 TBPL1 PECR RORA BEX3 ERGIC2 NKAIN4 TARS3 DNAJC12 AL359921.1 C1QTNF8 TMEM37 ENSG00000251670 SLC33A1 ANKRD42-DT HSPA4L MAU2 POLR2D
FBRS ENSG00000228839 ENSG00000258999 ENSG00000253582 AC018690.1 B3GALT5 FMO5 STAG1-DT ENSG00000227141 MTLN ENSG00000188365 CKAP4 RNU6-1214P NEK8 UBE2Q1 ENSG00000223478 FAM86HP AC009570.1 KRR1 PPP2R5B USP30 ADAM19 ZNF638 FAM88B CCND2
MBOAT2 SERTAD4 QTRT2 BDP1 HUWE1 ENSG00000171714 DDHD2 ENSG00000248235 SRP9 CCNL1 DACH1 FGGY MT-ND1 ACOT7 ENSG00000250344 GPR158 DNAAF19 CCDC157 AC009511.2 ENSG00000273331 TMEM11 PRR12 YBX3 B4GAT1 RANGAP1
MBNL1-AS1 PPWD1 DGKQ AL050403.2 AC135178.4 ADGB MAP3K6 GFRA2 TRIM4 AP000282.1 MRFAP1L1 ENSG00000247324 ROCK2 ENSG00000271938 LINC01278 ATF6B ZNF516-DT ENSG00000279430 TLCD4 MT-RNR2 LOC124900520 ENSG00000269388 ABR AC026458.2 PTTG1
LOC105377155 CLECL1P MIR4521 HABP4 MNMIP1 LOC729998 PSAP HSD17B6 TIPE1 ENSG00000256632 SRF ISYNA1 CCDC43 CLBA1 ATXN3 RNY3 ENSG00000274798 OLFML2A DUSP4 AC099398.1 NDUFS7 THUMPD1 PRSS16 GAS6-DT ZKSCAN3
OCIAD1 GTF2IP4 SCAMP2 SLC41A3-AS1 FBXO36 SKP1 RRS1 C17orf58 AKAP11 ENSG00000251209 PPT1 ZNF516 RNVU1-26 WFDC3 TGFBR3 ENSG00000258256 ENSG00000111780 WWP2 STAT2 ING2-DT ABCC12 ENSG00000205534 SNORD26 LPCAT3 HSPBP1
SNORD104 NUFIP2 STRN NIPSNAP3B AP001412.1 ADRM1 ETNK1-DT RNA5SP202 SHROOM1 ZNF484 MNS1 MINK1 B3GALT9 MIR5696 PRKD3-DT ENSG00000258924 MIR1289-2 ENSG00000260475 FGF5 GATM MIR191 MRPL37 DERL1 PKN1 MCM10
TMEM33 JADE1 ESRP2 KCTD11 SMAD9 TMEM219 SLC38A7 LHX9 ENSG00000283224 DDOST TREML2 MAVS RNF135 PRSS22 LRP12 INHBC ENSG00000259910 TUBGCP6 ARMC1 AC078846.1 ENSG00000259827 GAB2 SLC30A1 RFT1 ACTR8
SASH1 ADORA1 ENSG00000228791 KLHL5 LRP2 AKAP17A BTN3A1 P3H4 R3HCC1L CCT5 EXOC7 ENSG00000267699 FSAF1 FASTK CRLF1 LRRC14 LIX1L-AS1 IZUMO1 RETREG1-AS1 ALG1 TDP2 PROCA1 RNU6-1108P ZNF398 ST8SIA4
LOC107986277 SLC38A2 SORBS2 ATP6V1H SPNS3 DARS1-AS1 KLHDC8B CLTC ENSG00000255513 PPARA HOXA10-HOXA9 PHF20L1 ENSG00000215878 MIR5197 ENSG00000277444 HIF1A-AS3 NREP EHMT2 LINC02453 PLD2 CORO1C VWA8 THAP9-AS1 WDR35-DT NUFIP1
PICALM EIF2B3 RNASET2 SFT2D2 PNMA1 PEX3 STARD3 ST7-AS1 OTUB1 LINC02731 AC078850.2 ANTXR1 AL022334.2 HIST1H3B HESX1 MOGAT3 B3GALT2 KIF15 RFNG Z92544.2 TARBP2 ANKRD39 SLIT1 SLC29A1 AC097372.1
SLC5A3 NQO1 MIR4757 CNR1 MGAT4A PIERCE2 AC027801.3 MICALL1 ARFRP1 STK36 C22orf23 CSF3R AC004148.1 PIGG LINC00662 ENSG00000237786 RNU6ATAC MIR4672 ARHGEF6 NLK MCCC1 EVA1A SACK1G ITPKB MBTPS2
SLC44A3-AS1 ZNF736 TRMT6 THYN1 COX16 CFAP276 PSMB3 ZNF2 SHOC2 H2BC7 SRCIN1 AP001619.1 UBE2J2 PLEKHG2 ATP1B2 ATP5PB TMEM259 AC091564.2 GPANK1 BAG3 GDAP2 AKAP13 ENSG00000245904 LOC105372703 VPS35L
GOLPH3L CPAP TNKS2 RPL36 THADA CDKL4 FNTA COMMD2 ENSG00000238132 MIR3912 PSEN1 FIGN FAM81A UGGT2 CYGB WSCD2 HPX KCNMB4 ICAM5 ERCC6 CDYL2 KMT5B FOXI3 CD47 PSMC2
RRP36 PLPBP BBS7-DT SRCAP KNSTRN LOC107985020 AIP GDF5 ITSN1 ENSG00000250339 CRYBB2P1 MUL1 CARD8 AK1 AC114956.1 ENSG00000242242 ENSG00000279781 SEC16A SOWAHA CELF1 SF1 EWSAT1 CCNO DBN1 AFMID
AC118755.2 ERLIN2 SELENOK NICN1 LINC01134 SLU7 GPATCH8 LRIG3-DT ENSG00000235084 PPFIA2 ENSG00000266865 P2RY8 GPAM AL157813.1 ENSG00000259115 ENSG00000255517 ENSG00000260170 UBR3 CDC42EP1 DENND5B HDAC8 FBXL14 PPP1R3B AATBC PTK6
PTGS2 H4C11 AASDH MDGA1 MPP1 ENSG00000213904 SRD5A3-AS1 PFKP-DT FEN1 MTRF1 FAM135A-AS1 KIAA0513 IVD H2BC11 MYLK ESRRB MDK ACAD10 BBC3 ESR1 APOA2 PIGW PIK3IP1 ENAH OSBPL7
MAGI2-AS3 FLVCR1-DT ADRB1 ACOT9 DNMT1 ENSG00000271888 SSBP2 ATP6V1G2 APPL2 CCDC136 EMID1 ANLN ENSG00000246560 ANKRA2 AC079305.1 NEBL USP43 NBPF15 SOS1 ZNF57 AL359182.1 GALNT11 LINC02684 TXNRD2 TRAPPC5
ZNF770 MPG ENSG00000271714 ENSG00000259053 POP4 UQCC2 ZSCAN21 MIER1 ENSG00000280852 HELB RNU6-1276P ENSG00000235586 AC005332.4 RHOF ARL13B CARM1 TEKT5 CFD MAX ZNF81 NUP214 ENSG00000139323 DTX1 BX323046.1 GAR1-DT
CCL27 ENSG00000266202 ENSG00000273472 AANAT SOS2 LINC01356 LOC100288416 ENSG00000273106 DZIP1L IPCEF1 NAMPT-AS1 MAP4K2 B4GALT4 UQCRH ITGAE WAS MIR6781 CAMLG RNVU1-34 P3H3 KLHL18 UBTD2 MAP3K2-DT ENSG00000214559 DSTN
ANKRD33B HOXC-AS1 ENSG00000260714 CDKN1B COIL ZSCAN30 AL078604.2 TTC39A HDHD5-AS1 PPP6C COX5A LOC100422497 PRRT2 MCM2 SERAC1 SNORA78 LRRC57 ENSG00000229473 CFL1P1 AL162311.3 RAB24 AC078828.1 MED26 DVL1 LURAP1L
GLS2 MCM3 ZNF234 FEM1A ZNF618 FASTKD5 ZNF837 CDC42EP3 ARL2-SNX15 SIRT3 NOL4L RABL3 AKAP1 GBP6 EDIL3-DT TANGO2 MAEA ENSG00000228242 FAM169A LINC00937 TMEM158 CDR2-DT ZFYVE1 MOCOS RPL22L1
ITGA9 AC092168.2 ENSG00000276470 OCIAD2 POLH CD44-DT SFRP4 NEU3 ZNF586 CD164 MYO9B ARHGAP19-SLIT1 ZNF84-DT ELP5 GPC3 DPP9 RRAS LY86 LRRC41 ZNF211 RNF8 TRIM67 ENSG00000229666 KLHL14 ENSG00000282885
CCNH MAP3K5 HSD3B7 OFD1 ENSG00000246095 CREG1 TAB2 LRFN3 BHLHE22-AS1 RPS3A AL645924.1 TTK ZNF417 GATA2 SMARCC2 TMEM200A RNU12 ENSG00000226412 ZFAND5 MED18 ZNF460 PCSK1 LMBR1 LFNG SCN1B
LINC01460 ENSG00000229970 FBXO15 MISFA FANCA SDHB ENSG00000237879 HPS3 KIFC2 SLC39A13 AC080013.5 VDAC1 RPL27A TRMT10A ALS2 NUP210 DR1 TTC33 MIR532 EMC1-AS1 TBC1D1 TUBA1C CHST12 ERC1 ISL2
NCKAP5-AS2 AC090912.1 NEK11 PRRT3 SEPTIN3 KCNG3 ZNF23 TBC1D10B RAD54L2 TTC12-DT SKIC8 MIR4422 ENSG00000276100 RAB8A AC006449.6 MRPL50 MTCL3 AC006058.3 PPID ENSG00000228459 IMPG2 EIF5A LIG1 DIS3L2 ATAD3B
NUBPL TRIM66 ZNF785 RPP14 STYXL1 ENSG00000236972 GOT1 TBC1D13 RNU1-65P TRA2A LIPT2 AL360270.3 RNU6-653P ZNF692-DT TLR1 SLC37A3 MAML1 CCDC38 YIPF3 FAM234A ENSG00000283196 TBX20 MYG1 GAS8-AS1 AC144831.1
AP4E1 FSTL1 MB ARHGAP5 ALDH3A2 GATC AP1M1 TLK2 KIT MACROD1 ENSG00000234967 ZNF529-AS1 MIR3936HG SDK2 ACAT1 DPH2 CATIP-AS1 CSPG5 PUM2 NKAP WASH2P RCCD1 VEZT AMACR Z97653.1
NEUROG2-AS1 SNORC TBC1D23 BSDC1 RELT SLC6A9 SAMD4B TMCO4 PAM16 AP000347.2 PRKX C1orf220 AGMO UBQLN4 TMPRSS3 SUPT4H1 NKX3-2 EDEM2 LINC01531 AC138932.2 RNF6 ENSG00000234494 ACTL6A AC138123.1 MAP2K2
ENSG00000259251 LBX2-AS1 SHPRH MCOLN3 SIPA1L1-AS1 ENSG00000248101 MRPL58 SDHAP3 APBB3 CLHC1 NR3C1 ENSG00000229228 ZNF598 APBA2 RPL23 KPNA6 MLLT3 SHPK ZBTB10 ENSG00000228232 OR10J4 AC245014.1 HBQ1 LRRC36 LSM14A
AC242426.2 CENPW RPP21 ELAVL2 NCAPG2 ENSG00000278993 SLC4A11 DMAP1 KCNIP2-AS1 LINC00853 COPS2 ITGA4 NKX6-2 MIR1273C DPEP1 HOXC4 NMD3 AL449423.1 GLUL DBT AC005256.1 MIR4458HG GREB1L GAS2 ENSG00000282897
FLACC1 ELSPBP1 GALE DYNC1LI2 SMYD2 SMCHD1 ADAM11 AC026191.1 LINC01605 DBNDD2 TBC1D16 STX5 BRWD1 ENSG00000186301 IL4R LINC00863 SIMC1 KLRK1 ENSG00000281162 ENSG00000270689 FOXO4 MIR9-1HG MAP2K7 HNRNPC PIP5K1A
NRDC LRP5 ENSG00000274836 RRP15 SS18L1 LINC00612 INPP5A ANKRD9 HOXA11 ENSG00000276185 SEC24C ENSG00000226767 ANKRD26 TMEM145 ENSG00000203441 ENSG00000260806 IKBKB ENO4 ABCB7 DGKA C9orf72 COQ8B PLCB2 ANK2 ENSG00000273272
TSTD3 HOXA10 MIR4525 NUMA1 ENSG00000276089 MOCS1 AC108142.1 CYP1A1 MIR4733HG CXCL12 ARPC4-TTLL3 ENSG00000279114 WAPL DCTD DUSP12 RNF216 GPR132 HMOX1 BDNF ENSG00000280671 ENSG00000276784 FIBCD1 STAM2 H4C4 TIGD1
POR CSRP1-AS1 HAAO ACTN1-DT RAD51B NADK2 DGCR2 MIR4634 RNF149 HTT-AS YJU2 UBE2Z RTCB ENSG00000249572 SLC36A4 MIR3680-1 TRIM26 MRPL46 ACAD8 FAM185A REST AKAP12 RAB11B-AS1 ENSG00000255872 MARCHF8
MIR548C PSMA2 AL133299.1 LCMT1-AS1 RAB3GAP1 FCGR1A PRR23B TARS1 SLC15A1 LOC105372705 SRP14P5 HHEX LINC02593 ENSG00000265028 BMI1 SLC26A3 AC244034.2 ENSG00000237980 AC005614.1 LAMP3 SLC15A3 NR4A1AS ENSG00000226853 EDARADD IFT81
GINS2 PNPLA1 DLK2 NUDT16L1 SARAF CBLL1 TBXAS1 ATPAF2 ZFTA ENSG00000278334 TIMM8B CHD6 COX6CP7 ENSG00000197099 SSR4P1 HSD11B1L ENSG00000267858 SFXN3 FBRSL1 LRRN1 ENSG00000106540 QRFP LSM10 ZNF423 AC245014.3
IKBKE ZNF473-AS1 WDR11-DT RPL26L1 LAMTOR2 C6orf47 PRMT5 ENSG00000233937 POLR1G APCDD1 TMEM50A TRGV7 HOMEZ PRDM10 CHRNA7 LINC00921 ENSG00000273062 HIPK1-AS1 ZNF433 H2AC14 ONECUT2 SNHG8 ANKRD24 GRINA ODF2L
STK10 H1-4 AEBP2 TMEM41B NCAPH2 LINC01694 AGK-DT PRELID3A AC132872.1 GALNT4 TRAM2 AZIN1 ENSG00000279491 DKC1 PTPRS CNPY4 INTS13 RNU6-1003P VTA1 RUNX1T1 ENSG00000235901 ENSG00000272162 BLOC1S6 SART1 WRAP73
NABP1 DENND10 ZNF232 RNU4-41P NDUFS5 ATG2B POLR2J ENSG00000152926 SRFBP1 ZNF358 HMGXB4 USP44 DNAJC9-AS1 SCN4B LONRF1 MANBA AL137856.1 SLC2A6 BATF3 RARRES2 ENSG00000232879 CDH26 MAFTRR ZNF322 AC016773.1
ATP2A2 ENSG00000249249 ENSG00000267059 SYAP1 ENSG00000235159 AC116025.2 ENSG00000282527 LOC101928782 FAM171A2 AC009630.2 ABI2 TMEM63C PPAN RARA LAYN SEMA3F RN7SL37P YWHAH-AS1 TMEM45A LOC101927377 KLF10 ABCA15P H2BC20P RAI1 ENSG00000239622
FARP2 UBA5 HTATSF1 NEURL4 PALM2 ENSG00000224467 JPH4 ENSG00000259595 SHISA2 KBTBD12 E2F8 WDR59 MIR155HG EIF1AD RPS8 EIF4H AC116021.1 ENSG00000253299 ENSG00000226819 ZNF862 ENSG00000253355 SETD5 ATP5F1E DNAJC5B RN7SKP175
CCDC13 PARP15 ENSG00000225650 ENSG00000214546 ZWINT CLDN6 RPL7A ENSG00000259404 TGS1 COPS7B SLC12A6 COMMD1 DNAI3 LMTK3 PLAGL2 FRS3 NSFL1C ZNF503 HMBS MYL4 AC069148.1 VDAC2 AMBN AC091045.1 RAG2
GRK4 CFL2 ERBB3 TBC1D10C IDS RHBDF1P1 TUT4 MRPL38 ZNF77 WWTR1-AS1 SCCPDH SUGP1 ACTC1 IER5L DTYMK EFNA3 TPPP FKBP1A CAMK4 ANKRD11-AS2 ENSG00000267299 AL139161.1 CLCN2 NDRG4 TRAF3IP2
ENSG00000267778 CORIN RNASEH2C LINC01736 FLYWCH1 DCAF15 NME7 SDHAF2 FRRS1 TSEN34 ACTR5 LMNTD1 AGPS-DT CFAP69 SEPTIN7-DT MAN2A1 EDRF1-DT MEF2C AL590787.1 B4GALT5 ITPR2 IL37 MRPL30 TEX9 NOP58
HSPD1 UNKL ADGRE2 ADO SETD6 SEL1L2 RXRB PTRH1 SLCO4C1 MAD2L1 ENSG00000214369 ACTN3 CKMT2-AS1 MAMSTR KIAA0040 PPP1R3C TTLL1 NECAB2 GIPC2 LOC105372295 ATG9A FHIP2B MICOS10-DT RUFY3 TSPAN5
AC245187.1 ADCY3 SDHAF3 SNHG21 MIR3155A ENSG00000233547 IMMP1L CALM1 SF3B4 ZNF425 AL391262.1 ITFG1 C19orf53 POMP FZD2 TM7SF2 CCDC86 DNAL4 LINC02168 SLC43A2 UNC5B YIPF4 CCNO-DT ENSG00000261002 AC096536.2
BRD4 AC007881.3 ENSG00000240667 SCARNA16 ABL2 MAP3K10 BIVM ENSG00000255234 NDFIP1 SOX7 ENSG00000271918 MTFP1 TMEM120B NUS1 PCDH7 PTPN4 CDKL3 ENSG00000239569 SNRPA1-DT PIGF ENSG00000264920 AC012313.7 UBE2D4 ANXA3 FAM120C
RCAN3 WNT3A GAS2L1 EIF4G2 SLC38A9 MAPKAPK2 ENSG00000225938 ATF7IP2 GMNN RASGRF1 GSPT2 DHRS4-AS1 ZNF107 ACYP2 NMU GTF2H5 ANO2 PXMP2 CYP1B1-AS1 RTN1 NOVA1 ZSCAN22 AC087289.2 ZNF552 NEMP1
SVIL UQCC6 ZNF780B TEX10 SLC25A53 FZD1 ARAP1 EMC2 FLVCR2 SIAH2 LINC00543 ZNF547 ELOC NUDT7 IFTAP AP006623.1 ING5 PGR WDR41 LINC00910 RFC2 NBPF25P MTG2 SCAND3-AS1 PAMR1
CNOT6 MIEF1 EMX2OS ATE1 MGST2 POLQ SCG3 PLEKHO1 EFNA1 TM2D1 LYSET HIPK1 RAB34 ZRANB3 EXOSC4 POM121L2 VTRNA1-2 SLC25A37 DIABLO ZBTB25 RAB11FIP1 C14orf93 CHST13 COL4A5 ZNF264
PPP4R1 ENTR1 F12 TRIM62 TMEM70 AC004706.1 PET117 TMEM253 CIBAR1 NCBP3 AC005972.1 ASCL4 PTPRH ATOSB SKIC3 ZNF675 SREK1IP1 CACTIN SDHAF1 PLPP3 STX6 FAM221B MRPL1 ENSG00000249996 ANGEL2
ELAPOR1 ENSG00000250600 GABBR2 TMEM14A HDAC7 ZNF575 POU2F1 UNC50 ENSG00000268849 XRCC1 RPRML DANCR RNU6-1079P AKIP1 SLC66A1 STOM EDC4 ACADVL TRAPPC11 ANKRD17 DMRT1 ENSG00000188185 CLSTN3 LOC105369147 H2BC5
THBS3 AC005225.2 VKORC1 U7 TMCC3 FUBP3 LTB4R MYL11 TRPC4AP FYRD1 ESD ANKRD44 IL12B SIX5 CYB5R3 FKBP15 FNTB MAGED2 PIF1 TAF3 PLA2G2C FRMD4A TMED2 SUCLA2 CRISP3
MUCL1 EIF1 TOX3 ZFHX3-AS1 FAM120B SH3BP5L CEP295 LILRB2 SLC25A36 RTEL1-TNFRSF6B SYN3 ENSG00000251675 COA6 ACVR1 LARP1 MGAT4C SF3A3 IFITM4P LYZ P4HA2 NARF BCL11B MAZ ETNK2 ENSG00000248745
COG4 OSTF1 NAT10 MT-TD PRMT6 SLC11A2 METAP2 IQGAP3 TOE1 INHBB EMSY BBS5 AC021016.3 HELQ USP7-AS1 RTN4R NFAM1 ATG4A CD160 CCDC68 TAT-AS1 SBNO1-AS1 AL627171.1 SLC19A2 ZNF8
GPR85 ENSG00000237126 SDCBP AC022146.2 ENSG00000267140 GOLGA4 ENSG00000261884 GPER1 ATP1B1 CYTH3 GPR166P ENSG00000280161 TSEN2 RHOBTB2-AS1 SRGAP2B HTR7P1 SPIRE2 ENSG00000271857 PSG4 VPS28 NR4A2 SLC5A6 GTF2IRD1P1 PLP1 SAP18
ENSG00000277502 IGF2-AS RPLP2 PROX1 VAC14 ZNF70 ENSG00000232480 LOC124900375 SLC7A7 PDGFC STK4 ZNF543 SHARPIN SPESP1 DDX43 SUGT1P4-STRA6LP-CCDC180 PPFIA3 ATP5MF-PTCD1 ZC4H2 SAMD3 ZNF213-AS1 MIR4520-2 TRMT1L ENSG00000231294 CCDC160
PRPF4 PLCD1 CD101-AS1 CPSF4L LINC02052 CKAP2L AC006581.2 FENDRR MIR4251 TEX41 OSBPL9 CBX5 WDFY3 TTC14 CRAT IL12RB2 LINC01337 LAMA5 IMPACT EN2 LOC124900242 PARAIL ECI2 ENSG00000263620 SERINC5
RTN4RL2 ENSG00000266302 ENSG00000236869 MIB2 FOS SUFU CTNNBIP1 PEX6 GRIFIN GRM2 ANKRD13D AP3M1 GHITM PELO UBA6-DT YAP1-DT GRID1 PPP4R2 RAD51AP1 AL590705.1 DPM3 GLYATL1-AS1 PRUNE2 VSIG10 NDUFC1
RND3 SSR2 ZRANB2 AC020908.2 GLB1 ENSG00000177418 MSX2 LNCTAM34A MAPK8 TRIM39 ARMC7 UBE4B ZNF326 GTF2IP12 AC092675.2 AGRN PLA2G15 FABP5P3 LURAP1L-AS1 CAPZA2 ATRNL1 LCDR ALG2 DCK SPIB
HMGA2 ENSG00000214646 MIR4280HG PLXNB3 LRP4-AS1 AL109811.4 ZNF783 TRAPPC1 ZNF334 CRYZL1 EDA EXOC5 PLEKHG4B LDLRAP1 SLC39A3 AFG1L KLRG2 CANX ENSG00000241990 TAOK3 ENSG00000253553 FUS ENSG00000258311 UBE2D3 PPFIA1
CERS6 PANK3 SERBP1 LIMS2 LIFR ANKRD18B ENSG00000275559 ENSG00000270876 GXYLT1 AUTS2 ZNF875 SPTB PXYLP1 VRTN PCLAF SSTR2 RNF14 POP5 ENSG00000260729 RBBP6 MIR4736 KLHL22 KIF20A BBIP1 AZI2
GPX1 PSMC5 CHMP1B CUL3 PRKAG2 ZNF25 ENSG00000215067 LNP1 ENSG00000245750 RNF38 IKZF3 AMANZI MIR4999 ANKRD23 SHBG PCK2 CST4 PFN3 UPP1 RFC5 SEC22A AC135782.3 RNFT1 GALNT2 ENSG00000280717
ANKS3 PIGX FAR2-AS1 ENSG00000253882 TSR3 DIS3L CRBN STRADA RER1 KITLG CRCP ENSG00000180385 SOX12 EEF2 ZNF521 BLMH ZNF460-AS1 SAR1A NPTXR ENSG00000203321 TLE6 HYAL3 GNA12 ESS2 SLC16A6
MRPL15 FAM135A BLOC1S2 MRPS18C EPHB6 SUV39H2 MIR193A RGS18 CERS2 MVB12B MORF4L2 DNAAF9 AMZ2 MRPL9 ENSG00000260742 ANKRD34A HSPBAP1 C14orf132 ELOA NANS PIK3CD-AS1 CAMK2B ZNF324B AJ003147.1 ACSS2
PLXNC1 PPP4R3A C1orf52 RPS5 FBXO7 CRTAC1 ADAMTS18 INSM2 OTULINL INTS3 MAFG UGT3A2 SEPSECS AC093152.1 ENSG00000254762 PSMD14 C10orf143 HSP90B1 ZBTB49 RNA5SP41 NR0B2 AL049874.3 RPL28 PSRC1 HPSE
MFSD12 PLA2G12A MRPS31 INSIG2 ENSG00000251317 SNX6 PTPRK ENSG00000225194 NFASC LIN28B SAYSD1 PPP1R42 CRACDL WT1-AS MAP4K3 TMED9 SEMA4B IQGAP2 ECI1 ENSG00000224647 E2F7 ENSG00000276055 HEG1 ENSG00000261420 ENSG00000105793
TAF8 BIK PAK3 ENSG00000254929 RNF32 LYSMD1 KATNA1 MMP17 DPY19L1 RNU5F-1 MRAS PRUNE1 ENSG00000264644 HSP90AA1 COMMD3 IMMT RNF122 SRSF1 AL357140.2 AMMECR1 NOD1 SAMM50 MAK16 INSYN2A SMIM7
MXI1 ATP1B3 TTL TMEM177 HEMK1 PPP2CB NEDD1 EHD1 ATP6V0D1-DT ENSG00000254363 ACADM CUTA EGOT APAF1 TRIM33 ENSG00000267022 MGRN1 FBXW2 AL135924.2 FAM124A LMO2 CEP15 FHOD1 JMJD6 NDOR1
BBS2 PDLIM7 RECQL4 SLC25A14 UBTD1 AC020922.4 BLTP3B-DT PDGFB CUL4A COX15 PAX9 CNNM3 DIP2A ENSG00000255663 SPATA17 RPS6KA2 DLX4 ENSG00000226822 TOMM20 SYCE2 CXCL1 IRGQ LOC105374971 IRF4 VAMP1
AP006287.2 DAPK2 ENSG00000250349 CRYZL2P-SEC16B LOC100289230 ATP6V1D AGAP3 MGAT1 AC114956.3 GON4L TSC2 ZGPAT TNRC6A ENSG00000273908 GSTM4 TFAP4 ENSG00000263627 ZSCAN29 MYL12A P2RX2 PROK2 ZNF827 RAB20 ENSG00000249673 MS4A4E
CKLF TTBK2 PXT1 ARHGAP28 ENSG00000256646 KCTD2 BTBD10 ENSG00000245059 ENSG00000228065 RNF168 H2BC8 DEGS1 ELOVL1 ATG16L1 ZFP36L1 ADGRD2 LARGE2 SLC17A7 PAXIP1 MIR6089 CNR2 NUP35 ENSG00000226435 AC117383.1 OSER1-DT
TMEM67 FAM174A-DT HADHA SMARCA1 COA3 ARRDC1 TEX38 RGS6 ACER2 AC022916.1 AC009950.1 ENSG00000275198 AL162591.2 GCA DHX29 LCA5 NLE1 VIM ENSG00000279036 XKR6 CNPPD1 MED11 ENSG00000256566 STRIP1 ZUP1
PSIP1 DOC2A CTNND1 LUZP1 BDH2 IRF9 GMPR2 ENSG00000233255 GSTA4 ZNF33B DNAL1 DNAJC3 RPL5 COL8A1 TMEM106A KIFBP EDEM3 TAGAP TMEM115 ENSG00000283064 AC008403.3 RELCH ENSG00000230515 ACE GPM6A
RNA5SP208 RPLP0P10 L2HGDH LINC00629 BRD1 EIF3G SERTAD2 ARID5B TRAK2 SPG21 ENSG00000267477 TEC ENSG00000269800 BTBD1 RNU7-1 ARRDC3 ENSG00000196605 RPL23AP82 ENSG00000236352 BCL11A THAP9 TMEM217 VPS35 ACSS1 IRF2BPL
SELENOV ENSG00000223813 CPEB1-AS1 SNX25P1 ENSG00000229749 ALKAL1 AC104662.2 DYNLRB2 LINC02777 BLTP1 CBFA2T3 PLP2 ENSG00000251569 CFAP43 RAN ENSG00000244061 AC003982.1 ENSG00000120341 FAM86FP ENSG00000232618 P3H1 EXOSC6 MRPS28 NRXN2 DPY19L4
MT-TH PSMD8 GSK3A ENSG00000260469 RO60 ZYG11A SYNRG ENSG00000231154 RPS21 KBTBD4 RIGI CNOT8 ATP8B1-AS1 AL360012.1 BCAS4 SUMO2 CEP152 RCN2 TM2D2 AP000757.2 ENSG00000279422 MAGOH MPI AC093620.1 LINC02609
LOC127814295 ADCK2 MTND5P11 NISCH ELL3 MIR3945HG TRAF3IP2-AS1 WDR87 CTSG INKA2 TUBGCP5 SENP3 DUS3L GNAI1 CREBZF RPGRIP1 C3 AC104564.4 FOXP4-AS1 MIR760 MGA RAPGEF4 HSP90AB1 POLB PVT1
ENSG00000232118 SUCO PRSS35 PRRC2B MED28 TRIM46 MIR3154 FOXA1 SLC71A2 SAMD14 IQCC BLTP3B LACTB2-AS1 CDKN2D EIPR1 AC010654.1 SFT2D3 ENSG00000267786 DYNLT2 TRBV14 IGFL4 PYCR2 N4BP2L1 CELSR1 ZZZ3
ITGA7 ENSG00000273345 FBXL12 PAN2 ARSB GDF15 PLRG1 NGFR MUS81 FHL2 DNM2 CCDC30 UBR7 DCAF5 DSP-AS1 PDZD2 PDK1 AADAT DECR1 PAX6 ZNF470 C1orf198 ENSG00000249846 ENSG00000251131 TMEM126A
RNA5SP392 GINM1 TOPORS DSE UPRT TAX1BP1-AS1 CD24 GEMIN8 H2AC20 PXN-AS1 ENSG00000258461 MYPN ZNF12 CLASP1 CEP63 QPCTL ENSG00000269321 ENSG00000230530 ENSG00000260537 CLDND1 UTP18 ZNF747-DT ARSK UBAP2L MRTFA
RPL10AP4 ADAMTS16 FBLL1 PTOV1 ZNF480 LINC02321 RPL12 ADGRA3P1 GNAZ POU2AF1 CNTN1 STRADB ENSG00000267583 MYNN SMIM29-AS1 NUTM2A-AS1 NHLRC3 CFAP263 ENSG00000225969 ENSG00000236168 LYPD1 MFHAS1 EIF3I ENSG00000259687 GORASP2
MAP3K12 CCDC102A ENSG00000273249 CD99P1 IGHV7-81 OTUD7B XKR9 NRSN2-AS1 TCF4 TRIM58 RMND5A AC006076.1 SLC27A2 RET ANKRD49 ENSG00000270090 ENSG00000279259 TK2 ENSG00000258539 INAFM2 RAB33B-AS1 KTN1 SPINDOC ZBTB26 ENSG00000205622
CCDC184 COX14 ENSG00000276116 WDR83 UGT8 PALS2 IHH DDX39A CHST2 ZNF674-AS1 ABCB10 IFFO2 LOC101929609 RABAC1 MORN4 NDNF FAM174A EZR COG1 RABL6 TSPYL1 INHA PPIL6 SLC1A4 FAM89B
WBP2 MADCAM1 YTHDC2 MCM6 PGBD1 H2BC6 CCDC18 LOC124900558 AL137009.1 PMF1-BGLAP EPHB1 FAM8A1 WBP1 PSMD7-DT ENSG00000273734 ZNF268 GSEC YWHAQ TRIB2 METTL15 FAM110C ENSG00000242814 LINC02610 GALNT3 PSMB10
ENSG00000226067 AL080276.2 GART CLN5 CEP76 ZNF799 METRNL MOGAT1 CLCC1 A2M-AS1 PIAS4 FILIP1L GNAT2 ICA1L GPR146 ADAM9 EFL1 MTOR TP53BP1 PDF PARVA KIAA1958 ADAMTS15 LINC01145 ENSG00000275038
ERI2 RCN1 ZNF324 GSTP1 AL023803.3 EDRF1 CAAP1 HOMER3 DDX56 USP32 ING1 HAVCR2 CRACR2A COL6A1 SMARCAD1-DT ZFHX4 USP33 MGAT5B RPL7 ZXDC ENSG00000064489 HDHD5 RNU6-916P ENSG00000250362 DSP
LST1 CACNB2 CHCHD3 ROM1 GUSBP2 HCCS-DT AC026124.2 ZER1 GPRASP3 SNX33 PPP5D1P SAMD10 SSTR5-AS1 WDR26 PLEKHM1 EIF5B ZNHIT3 PHF23 ENSG00000272677 SLC38A4-AS1 CTSZ BMP8A ENSG00000215790 CAMK2N1 CDC42SE1
ENSG00000223458 CCDC82 RAB3C FGF1 BRSK2 MIR193B SCAMP4 ROCK1P1 LOC101928796 THRAP3 FBXO32 PCSK6 ZNF781 MTMR4 MFAP4 TMEM14B-DT GNMT CCDC92B RENBP DSC3 SMTN MIF4GD-DT UNG ENSG00000264538 BET1L
AC012464.2 ENSG00000228265 RBMX IGF2BP2-AS1 SQSTM1 SLC22A23 NT5DC3 MBNL2 BAIAP2L1 TYROBP LONP1 EPB41L3 ALKBH5 MED31 RCHY1 EIF3D AC025766.1 ZNF513 PROSER3 ZBTB12 ICAM3 DUT SLC25A19 FERRY3 SGO2
TOP2A CKS1B TUBB8P1 SZT2 BIN3 NPTN CLPTM1L ARHGAP45 GRAMD4 CISD2 CDC123 ENSG00000202360 PFN4 ANKRD40 TRIT1 ENSG00000237945 DOCK1 MLLT1 LLPH-DT ARMC5 PHLDA1-AS1 MAP3K4-AS1 A2M MVB12A BBS1
RPUSD4 RLF ZNF777 AL136982.7 UFM1 CSTPP1 ZNF652-AS1 IPO8 GCAWKR U2SURP AL807752.5 AL359232.1 UNC119 WDR54 DBF4B ZBTB5 IDH3G PYGO1 ARF1 ENSG00000230641 RTN4 CRADD-AS1 ABHD17A NDUFB11 SEC1P
LNCMB1 AC022447.2 PSMC1 ALG1L9P ALG3 CLSTN2 EOMES CFAP92 CXorf65 ALDH7A1 ENSG00000248538 AL121845.4 CDK17 POLDIP3 NLRP2 UMAD1 PRAME-AS RBMS3-AS3 AC021818.1 VPS33B CDIP1 RFC3 SEPTIN4-AS1 ENSG00000266933 CLOCK
ENSG00000233825 SLC27A4 DPH5 MAML3 HPGD TLR4 RAB3IL1 ENSG00000231113 MIR4710 ENSG00000215154 AC010327.5 ZNF287 AL358790.1 CIB4 ALG13 TMEM138 ERG NME4 INTS6L-AS1 CRNKL1 RPS29 GYS1 NCAM1-AS2 MRPL4 METTL14-DT
TMA7 SYCE1L ENSG00000254670 NFATC1 NT5DC2 ENSG00000266473 MSH6 TARDBP USP45 PEAK1 ENSG00000228709 RNU6-353P ENSG00000237436 HCN3 LMCD1 TM6SF1 TREML1 PEDS1 ZGRF1 ARHGAP1 EI24 FAM149B1 L3MBTL3 TMEM9B RUNDC3A
TNFRSF10A ACADS ARMC6 URAHP TRAF3IP3 MIR3928 MIPEP AP3D1 ENSG00000203497 WDR93 IFIT3 SRPRA PLPP6 CCT8 TRAFD1 GNAO1-DT AC010319.3 GGCTP1 ARHGAP42 CCDC83 RWDD3-DT ENSG00000261067 LCLAT1 ENSG00000258777 ADGRG5
JTB ZNF771 ARF5 ASB13 USP5 FERMT1 CD74 EVI5 CALM3 RSRP1 IBTK SYMPK DALRD3 ENSG00000235021 KAT6A SOD2 AC233701.1 KCTD21-AS1 INSR CMTR1 RNU6-731P FMNL2 TRAV8-2 ENSG00000272619 ZC3HC1
C11orf96 SDHC ZNF608 AC008738.6 GPATCH4 ENSG00000274775 NEO1 FSBP STAT3 FIBIN CFAP299 ENC1 ID3 TMEFF2 FADS1 TCAF1 PCBP4 LIPA LAPTM4A GSX1 ZNF449 ZNF519 FMN2 BMERB1 TLX3
CAPG CACNA2D4 AC012615.5 DPH1 C11orf97 CBLN3 MIR4437 WDR73 MOCS3 KCNC4 BCL9 ENSG00000255409 SPTBN4 ZDHHC12 PALS1 PSEN2 DIDO1 ZNF280D CSNK1G2-AS1 RNU6-9 ZFAND2A ENSG00000148362 RHBDL3 ST20 MCEE
BAIAP2 STRIT1 FRMD3 TBC1D8-AS1 FPGT-TNNI3K HRK OARD1 ENSG00000282988 CCDC127 S100A9 NT5DC1 DNAJC8 NRL RTTN ZNF491 CENPM AL353801.3 CACNA2D1 ENSG00000279886 FAF2 MOAP1 SLC24A1 OSTM1 APH1B MIR762
GSTCD DSC2 CWF19L1 LOC107984643 TM4SF4 CRPPA ENSG00000279366 CWF19L2 LBX1 PAX3 LANCL2 ENSG00000240524 PEX26 TMEM131L LIMD1 ILF3 VNN2 KCNK1 TOM1 PPP2R5C GTSF1 ZNF283 CREBL2 SLC13A3 METTL13
LMNB2 EARS2 MAPK3 ENSG00000257327 ENSG00000279227 MRPS2 NDUFB10 CSNK2B KAT8 ABCG2 TOM1L2 COA1 SLC14A2 MIR548AX LGALS8 DNAAF11 ENSG00000256407 ZNF341-AS1 AL135905.1 CFAP251 MYOZ3 LINC03146 PIK3CA-DT AL136301.1 AC119396.1
ENSG00000259424 BANF2 STEAP3 DMRT3 LINC00467 STK11 AKAP3 SAAL1 ENSG00000283619 CARMIL2 MECOM MPP3 ARAP3 TTLL4 CREB5 KLF5 AC068189.1 BHLHE41 LINC02387 BAZ2A FRAT2 PSMB8 MIR7845 LOC105377858 FOXN4
WDR48 FKBP2 TRIM44 MIR4754 MICAL3 ENSG00000233108 RNVU1-2A SP3 ENSG00000262481 MRPL39 NR2F2 NDUFAF7 USP7 MIR4449 AC246785.3 SKI AKAP1-DT AP003419.3 ANTKMT LIN54 RUMY2 ATP6V1E1 TYK2 DOCK8 C18orf32
ACTA2-AS1 FUT8 FA2H RRAGC ENSG00000258082 TMC7 AC091163.1 FAM174B PKD1L3 DOP1A ENSG00000236307 CTR9 IKZF1 AC138207.4 TYW2 AC073389.1 AC102953.2 OLIG2 MKI67 ENSG00000229947 ZNF419 TNS1 EIF4E SLC25A29 AC092849.2
AL162386.2 CCDC50 SFXN4 SRRM3 C6orf120 ENSG00000257155 NSUN4 HDAC4-AS1 TUBGCP3 LMO7 ZSCAN25 CCT6P1 MATN3 BRINP2 AL354919.2 LINC02724 CYSLTR1 GOLM2 ADAM22 ZNF205 QSOX1 ENSG00000258186 GLRX2 PLA2G6 RNVU1-27
OCM PSMD11 RPL23AP79 RAC3 NR1H3 TCF25 ENSG00000274579 FAM204A NEDD4 RNF215 NUBP1 MIR759 SNORA50C ABCB8 CD276 AC104985.1 MCUB MSANTD2 NUTM2B-AS1 ENSG00000234233 NSUN7 ALMS1 TMEM132E MED21 CLIP1
ERICH6-AS1 SENP2 IL6ST-DT NR1D2 NDUFB1 GNG2 R3HDM1 NIBAN2 AZIN2 DYNC2I2 ENSG00000245768 ANAPC1 ZNF529 FAM156A CRLS1 RASL10B MIPOL1 DDX27 NORAD XPO6 TCHP ENSG00000223797 COSMOC DYRK3-AS1 SIAE
ENSG00000272734 ZNF44 ACOX1 NECAP1 ENSG00000214999 AL357054.4 RNFT1-DT PRECSIT PPP1R10 ENSG00000223509 CABP1 POP1 CEBPB-AS1 ENSG00000234695 AC084871.1 OSR2 AC005332.1 CBLL1-AS1 PCED1B ENSG00000270504 MXRA7 SERPINE2 CFAP61 ENSG00000200084 EMSY-DT
HEATR5A-DT COG8 AC084018.2 ENSG00000271853 ZNF616 ZBTB8B ENSG00000255730 GBA2 ZMYM4 ZNF542P RPL32P3 TET1 MS4A5 PRMT7 AL157904.1 HLA-A ZNF169 TOR1A PPP1R12A RPS15 ZNF300 VAMP4 GPBP1L1 CHCHD7 ENSG00000271727
AL590714.1 ZBTB44-DT C9orf50 PDE2A UBFD1 PHACTR4 EPS15 TSR1 SLC4A1AP LINC00355 PLCD3 PIAS3 ENSG00000228191 HRAS TAPT1-AS1 SLC25A4 ZNF706 DBF4 AL732314.6 ZNF441 RNU6-554P EBLN3P BRAF CHCHD1 ENSG00000280440
EML4-AS1 DDX24 AL139230.1 DCAF7 GPALPP1 UTP23 VPS52 PEMT FBXO16 COLGALT2 PPFIBP1 C5orf22 TSLIG2 RBM47 ADCY5 GAL3ST4 PAXIP1-DT COTL1 SERGEF VILL PTGS1 AC005586.2 OSBPL10 ENSG00000272057 ZC3H15
LOC124904522 FGFBP2 SCGB1D2 STRC LOC124900217 SNORA44 ESRP1 AP003068.1 ENSG00000271784 ENSG00000273217 SNORD17 TMEM51 RGS16 C1orf122 MELK KIAA1549 PFN1 BCAS3 ORMDL3 NTS PDE4A RFX7 GATAD2A AC010997.3 LPIN1
INSYN1 KLF3 ITGA1 DHRS7 TOX4 COMMD8 SSRP1 FRAT1 MLEC AL023803.2 PRICKLE2 DRC9 ENSG00000238045 GOLGA7 ENSG00000277142 ENSG00000236318 PRR4 PCGF1 RHOJ MRTFB GPR68 POU3F2 IRF2 AHCY CRADD
MFSD2A ENSG00000250986 TBC1D9B RBAK-RBAKDN ARL5C FAM43A PABPC4 LINC03009 AL360268.2 PHRF1 PTDSS1 ERFL CFAP20 AC022364.1 ZDHHC13 ENSG00000249116 ACTL6B PRXL2A RBP1 SNX15 PRR3 SH3BGRL2 SUSD5 KLHL7 ENSG00000256950
